Organism: Mus musculus
Source: miEAA, miRTarBase mature

microRNAs (5):
- mmu-miR-211-5p
- mmu-miR-188-5p
- mmu-miR-509-3p
- mmu-miR-873a-5p
- mmu-miR-204-5p

microRNA set: Mrpl41
